Organism: Danio rerio
Source: Alliance of Genome Resources disease annotations
Evidence codes: IEA electronic annotation; TAS traceable author statement

Associated genes (6):
- insra (insulin receptor a): marker via orthology, IEA based on Insr (Rno)
- lepr (leptin receptor): marker via orthology, IEA based on Lepr (Rno)
- clmpb (CXADR like cell adhesion molecule b): implicated via orthology, IEA based on CLMP (Hsa)
- insrb (insulin receptor b): marker via orthology, IEA based on Insr (Rno)
- lepa (leptin a): implicated via orthology, IEA based on Lep (Rno)
- clmpa (CXADR like cell adhesion molecule a): implicated, TAS PMID:22155368

Disease: short bowel syndrome
An intestinal disease that is characterized by a reduced ability to absorb nutrients due to the physical loss or the loss of function of a portion of the small and/or large intestine.
Identifier: DOID:10605
Synonyms: CLMP-RELATED CONDITION; congenital short bowel syndrome; congenital short bowel syndrome 1; CONGENITAL SHORT BOWEL SYNDROME, AUTOSOMAL RECESSIVE; CSBS; short gut syndrome
Parent terms: is a intestinal disease; is a Postoperative Complications; is a Malabsorption Syndromes
